Organism: Mus musculus
Source: miEAA, GO Annotations indirect mature

microRNAs (5):
mmu-miR-324-3p, mmu-miR-17-5p, mmu-miR-301b-3p, mmu-miR-15a-5p, mmu-miR-19b-3p

microRNA set: fibroblast growth factor production (GO:0090269)
